piRNA transcription
Xenopus tropicalis, Gene Ontology annotations

The cellular synthesis of Piwi-interacting RNA piRNAs, a class of 24- to 30-nucleotide RNA derived from repeat or complex DNA sequence elements and processed by a Dicer-independent mechanism.

Identifier: GO:0140541
Synonyms: Piwi-associated RNA transcription; PIWI-interacting RNA transcription
Parent terms: is a DNA-templated transcription
Aspect: biological process
Evidence codes: IBA biological aspect of ancestor

Genes annotated directly (1):
- btbd18 (BTB domain containing 18): involved in, IBA
